Organism: Mus musculus
Source: UniBind robust binding sites (part 2 of 5)
Method: ChIP-seq peaks with a well-placed motif match, within 1000 bases of a transcription start site; from most of the collection's experiments

Genes with a site, most supported first, continued:
Pld6, Cops3, Alkbh5, ENSMUSG00000081578, Usp22, Gm45605, Ubb, ENSMUSG00000087120, Ctc1, Trp53, Kctd11, Asgr2, Slc16a11, Gltpd2, Spag7, Zfp3, Derl2, Mis12, Haspin, P2rx5, Ctns, Shpk, Serpinf2, Rilp, Traf4,
Ift20, Tnfaip1, Adap2, Rnf135, Tmem98, ENSMUSG00000099291, ENSMUSG00000104856, ENSMUSG00000098641, ENSMUSG00000104896, ENSMUSG00000098925, ENSMUSG00000105115, ENSMUSG00000085972, 4930556N13Rik, Trim25, Mmd, Hlf, Tob1, Ankrd40, Gm11522, Snf8, Nfe2l1, Pnpo, Cisd3, Klhl11, Acly,
Nkiras2, Naglu, Coasy, G6pc1, Rdm1, ENSMUSG00000065767, Map3k3, Ern1, Gm11714, Nat9, Slc38a12, Slc25a19, Unk, Acox1, Ten1, Sec14l1, Aatk, Slc25a10, ENSMUSG00000086929, Notum, Rab10os, Pfn4, Fam228b, Sf3b6, Smc6,
Gen1, ENSMUSG00000113283, Kidins220, ENSMUSG00000113774, Eipr1, ENSMUSG00000112171, Gm18726, Agmo, Dtd2, Sptssa, Mettl28, Srp54a, Mipol1, Prps1l3, Fbxo33, Pygl, Mnat1, Sgpp1, ENSMUSG00000097729, Slc10a1, Sipa1l1, Psen1, Mideas, Entpd5, Fcf1,
Arel1, ENSMUSG00000098423, Gm8504, Zc3h14, Foxn3, Efcab11, Ttc7b, Gm48771, Trip11, ENSMUSG00000093579, Ppp4r4, Serpina1c, Atg2b, Slc25a29, Traf3, Cdc42bpb, Adss1, Cdca4, Zfp386, ENSMUSG00000113259, ENSMUSG00000113543, Larp4b, Gm8784, Dip2c, Zkscan3,
ENSMUSG00000104608, H2bc7, H2ac7, ENSMUSG00000105924, ENSMUSG00000087173, Tubb2a, Prpf4b, ENSMUSG00000113170, ENSMUSG00000100760, Ssr1, Txndc5, Gcnt2, Rps17-ps1, Ptpdc1, Iars1, Spin1, Rnf44, Txndc15, Slc25a48, Smad5, ENSMUSG00000098614, ENSMUSG00000098732, Hnrnpa0, Kif27, Gm47603,
Zfp367, Gm47513, Habp4, Gm49230, Zfp458, Zfp874a, Gm38307, Zfp738, ENSMUSG00000044081, Zfp65, Cep72, Gm47467, Glrx, Arsk, Skic3, Ccnh, Rps23, Tent2, Homer1, Tbca, Gcnt4, Smn1, Cdk7, ENSMUSG00000042590, Ndufs4,
Mrps30, ENSMUSG00000097411, Abhd6, ENSMUSG00000089785, Nr1d2, D14Ertd670e, Itih4, Pbrm1, Gnl3, Bap1, Phf7, Ncoa4, ENSMUSG00000115523, Gm49024, Gm15222, Gmfb, ENSMUSG00000115100, Wdhd1, Socs4, Gm49150, Fbxo34, Gm49310, Mettl17, Or5au1, Dad1,
Abhd4, Haus4, Ajuba, Ppp1r3e, Emc9, Tinf2, Gm49067, Gjb2, Spryd7, Wdfy2, Mir8098, Fdft1, Msra, Ppp2r2a, Ccar2, Pibf1, Dis3, Cln5, Abcc4, Rap2a, Ttc33, ENSMUSG00000087532, Rictor, Nup155, Gm29742,
Zfr, Mtdh, ENSMUSG00000115127, Ywhaz, Gm49282, Taf2, Gm16006, Derl1, Zhx1, Gm29394, A1bg, Cyrib, Gm3454, Pycr3, Cby1, Fam227a, Gtpbp1, Gm16576, Rangap1, Pmm1, Xrcc6, Desi1, Naga, ENSMUSG00000118516, Cyp2d38-ps,
Gm49539, Gramd4, Creld2, Alg12, Ncaph2, Lmf2, Alg10, Mir7648, Slc48a1, Asb8, Ddx23, Spats2, Fmnl3, Csrnp2, Atg101, Krt4, Zfp740, Map3k12, ENSMUSG00000005983, Ift38, ENSMUSG00000103481, Pam16, Mgrn1, Cebpd, Dnm1l,
Sdf2l1, Crkl, Slc25a1, Dgcr6, 2510002D24Rik, Gm28539, Klhl24, Psmd2, Thpo, Ehhadh, Ahsg, Hrg, Eif4a2, BC106179, Opa1, Lsg1, ENSMUSG00000116570, Pcyt1a, Tfrc, Lrch3, Mylk, Sec22a, Gm49647, Eaf2, Cox17,
ENSMUSG00000095464, Pla1a, Igsf11, 4932412D23Rik, Usf3, Spice1, Gm49585, Abhd10, Plcxd2, Nit2, ENSMUSG00000097876, Dcbld2, ENSMUSG00000086827, Riox2, Gm49727, Synj1, Atp5po, ENSMUSG00000087190, B230307C23Rik, ENSMUSG00000097874, Tulp4, Rnaset2a, Gm49673, Qki, Gm16168,
Dll1, Ppp2r1a, Gm49761, Eci1, Igfals, Tsr3, Gnptg, Stub1, 1700022N22Rik, Nme4, Luc7l, Neurl1b, Atp6v0e, Ggnbp1, Bak1, Gm49773, Hmga1, Gm49774, Zfp523, Fkbp5, Mapk14, Pim1, Btbd9, Gm50240, Glo1,
Wiz, Pglyrp2, Cyp4f13, Abhd16a, Nrm, Adgrf1, Rcan2, Dnph1, Cul9, Pex6, Frs3, Gm21981, Mydgf, Fbxl17, Vapa, Ppp4r1, Dlgap1, Myl12a, Smchd1, Spdya, Wdr43, ENSMUSG00000117637, Yipf4, Dhx57, Morn2,
Map4k3, ENSMUSG00000054957, Mcfd2, Svil, Epc1, ENSMUSG00000117573, Zfp397, Zfp35, Mocos, Tpgs2, AW554918, Pkd2l2, Cdc23, Slc35a4, Apbb3, Nr3c1, Tcerg1, ENSMUSG00000046487, Hsd17b4, Csnk1g3, Gm50366, Gramd2b, Phax, Aldh7a1, Smim3,
Adrb2, Gm9949, Nedd4l, Ptpn2, Mims1, Mbd2, Smad4, Cxxc1, Katnal2, Pias2, Rbfa, Cyb5a, Kmt5b, Ndufs8, Rps6kb2, Slc29a2, Eif1ad, Banf1, Snx32, Tm7sf2, Snx15, Cdc42bpg, Map4k2, Rasgrp2, Bscl2,
Snora57, 1810009A15Rik, Mir5136, Gm49416, Tut1, Vps37c, Prpf19, Osbp, Tle4, D030056L22Rik, Aldh1a7, 1110059E24Rik, Abhd17b, Cemip2, Tjp2, Asah2, Kif20b, Gm25611, Cyp2c38, Avpi1, Gm16541, Gm47938, Slc25a28, BC037704, Sec31b,
4833438C02Rik, Cyp17a1, Gm6967, As3mt, Slk, Xpnpep1, Smndc1, ENSMUSG00000117768, Smc3, Gm50402, Trub1, Gfra1, Dclre1c, Phyh, ENSMUSG00000086430, Echdc3, Taf3, ENSMUSG00000103570, Itih5, Il15ra, Arrdc1, Pnpla7, Mrpl41, Nsmf, ENSMUSG00000092845,
Tprn, Dpp7, Uap1l1, Paxx, Phpt1, ENSMUSG00000087612, Cacfd1, Brd3os, Gm13393, Sptan1, Kyat1, Miga2, Crat, Ptpa, Fubp3, Exosc2, Abl1, Gm13427, Cntrl, Nek6, ENSMUSG00000083722, Golga1, Stam2, Arl6ip6, Prpf40a,
Pkp4, Gm13574, Lnpk, ENSMUSG00000087205, Nfe2l2, E030042O20Rik, ENSMUSG00000086813, Itprid2, ENSMUSG00000082494, Zc3h15, Clp1, Phf21a, Cry2, Slc35c1, Gm10800, Gm13885, Fmn1, Bmf, Bahd1, Oip5os1, Ehd4, Trpm7, Ncaph, Ckap2l, Gm14023,
Lzts3, Rnf24, Tmx4, Tasp1, Macrod2, Rrbp1, Naa20, Crnkl1, Cfap61, Kiz, Gins1, Fkbp1a, ENSMUSG00000087433, Srxn1, Tpx2, Mapre1, Gss, ENSMUSG00000085010, Edem2, Nfs1, Romo1, Rbm39, Epb41l1, Gm25129, Ift52,
Dnttip1, Wfdc3, Snx21, Ncoa5, Znfx1, Zfas1, Gm25878, ENSMUSG00000098430, Adnp, Atp9a, Zfp64, Tshz2, Slco4a1, Mrgbp, Srms, Rtel1, Slc10a5, Gm38303, Ythdf3, Naaladl2, Tnik, Eif5a2, 1700112D23Rik, Ankrd50, Hspa4l,
Foxo1, Mbnl1, Miso1, 6430573P05Rik, Etfdh, 4930579G24Rik, Tmem144, Gatb, ENSMUSG00000085527, Smg5, Rusc1, Zbtb7b, Pbxip1, Adar, Gm24185, Gatad2b, S100a16, Mir8099-1, Prune1, Ensa, Aph1a, Gm15444, Gm12400, Nras, Trim33,
Wdr77, Atp5pb, Gm42890, Gstm5, 4933431E20Rik, Gstm7, Gstm1, Dph5, A930005H10Rik, Alg14, A730020M07Rik, Abcd3, Camk2d, Elovl6, Gm35986, Cfi, Cyp2u1, ENSMUSG00000097761, Ints12, Gstcd, Adh1, Metap1, Gbp7, Lmo4, Gm43408,
Dnajb4, Cryz, Tyw3, Ints8, Cpne3, Ggh, Smu1, Enho, Gm12406, Galt, Tesk1, Arhgef39, Tomm5, Rnf20, Tmem38b, Rad23b, Ctnnal1, Tmem245, Lpar1, Susd1, ENSMUSG00000095532, Orm1, Tnfsf15, Dmac1, Ptprd,
Klhl9, Gm26566, ENSMUSG00000073809, Gm13286, ENSMUSG00000086074, ENSMUSG00000094498, Gm13283, Gm12602, Tusc1, Ube2u, Ak4, Gm12718, Acot11, Cyp4a10, Mob3c, Mast2, Med8, Szt2, Or13p10, Ccdc30, Zfp69, Gm12915, Oscp1, Phc2, Rbbp4,
Zbtb8os, Hdac1, Ptp4a2, Snord85, ENSMUSG00000077323, Gm28872, Phactr4, Dnajc8, Map3k6, Tent5b, Nudc, Rps6ka1, Sh3bgrl3, Zfp593, Pdik1l, Pafah2, Man1c1, Tmem50a, ENSMUSG00000085002, Srrm1, Fuca1, Eloa, Zbtb40, Rap1gap, Rap1gapos,
Ece1, Ddost, Cda, Camk2n1, Ubxn10, Mrto4, Emc1, Sdhb, Crocc, Fbxo42, Fhad1, Mthfr, Clcn6, Ubiad1, Mtor, Casz1, Rbp7, Camta1, Dnajc11, Acot7, Rpl22, Ski, Prkcz, Gnb1, Slc35e2,
Akap9, Abcb1b, Gm5106, Klhl7, Abcb8, Cdk5, Paxip1, Mir1960, Tmem214, Nrbp1, Gm9970, Gckr, Gpn1, ENSMUSG00000107142, Tbc1d14, Fbxl5, Gm43182, Gm42966, Pi4k2b, Nfxl1, Exoc1, Aasdh, Polr2b, Noa1, Sult1d1,
Gm19619, Rchy1, Thap6, Cdkl2, Shroom3, Sowahb, Cfap299, Coq2, Slc49a3, Pcgf3, Fbrsl1, Gm42596, Gltp, Git2, Oasl1, Gm13822, Bicdl1, Prkab1, Drc10, Tpcn1, Naa25, Sh2b3, Pheta1, ENSMUSG00000104719, Fam216a,
Gpn3, Gm37939, ENSMUSG00000104932, Vkorc1l1, Tpst1, Tmem248, Gm6598, Fis1, Plod3, Znhit1, Serpine1, Mrm2, Nudt1, Zdhhc4, ENSMUSG00000089889, Daglb, Lmtk2, Tecpr1, Gm43267, Rnf6, Urad, Gm43598, Gm42642, Smim30, 1110019D14Rik,
Gm4876, Met, Cped1, Aass, Tmem229a, Tspan33, Zc3hc1, Cep41, 2210408F21Rik, Cald1, Gm7463, Slc37a3, Cul1, ENSMUSG00000052241, Zfp786, Zfp783, Osbpl3, Mturn, Gm28402, Ggct, Mad2l1, Mrpl35, Suclg1, Dqx1, Mthfd2,
Gm43890, Dguok, Zfp638, Spr, Spr-ps1, Sfxn5, Rab11fip5, ENSMUSG00000040078, Nat8b-ps, Tgfa, Pcyox1, Gm28719, Pcbp1, Aak1, 2610306M01Rik, Gkn3, Rpn1, Ruvbl1, Nup210, Mrps25, Edem1, Mtmr14, Tatdn2, Sec13, Pparg,
Raf1, ENSMUSG00000107994, ENSMUSG00000108204, Tmcc1, Marchf8, Gm44957, Erc1, Atp6v1e1, Bid, Gm4651, Pex5, Clstn3, Ptpn6, Tpi1, Ing4, Gm44597, Gapdh, Parp11, Pzp2, Cdkn1b, Fam234b, Dera, Gys2, 5330439B14Rik, Gm7457,
C2cd5, Stk38l, Leng8, D030047H15Rik, Zfp865, Chmp2a, Arhgap35, Gm44589, Ap2s1, Calm3, Ercc2, Ppp1r37, Clasrp, Apoc2, Zfp235, Lipe, Shkbp1, Zfp607a, Gm44744, Dyrk1b, Sirt2, Nfkbib, 2200002D01Rik, Zfp383, Zfp146,
Gm5113, Arhgap33, Lin37, Rbm42, Hamp, Usf2, Gm17077, Pdcd5, Plekhf1, Zfp619, Gm33989, Etfb, Etfbl, Emc10, Garin5a, Rras, Gm45713, Flt3l, Ppfia3, Mtag2, Snrnp70, ENSMUSG00000109632, Cyth2, Gm45444, Nomo1,
Saa4, Svip, Chrna7, Fan1, 1810008I18Rik, Synm, Gm45102, ENSMUSG00000109028, Gm44834, Mfge8, Sema4b, Iqgap1, Eed, E230029C05Rik, Tmem126b, ENSMUSG00000065875, Aqp11, Capn5, Tsku, Uvrag, Gm45185, Gm45012, ENSMUSG00000109559, Lrrc51, Rnf121,
Xntrpc, Xndc1, Wee1, Parva, Cyp2r1, Gm44777, Smg1, 4930583K01Rik, Ccp110, Rexo5, Eri2, Uqcrc2, Gm45112, Plk1, ENSMUSG00000086942, Chp2, Cln3, Sgf29, 2510046G10Rik, Aldoa, Pagr1a, Pagr1b, Maz, Dctpp1, Zfp629,
Orai3, Stx4a, Bckdk, Mir3103, Mcmbp, Zfp511, Tubgcp2, Cyp2e1, Urah, BC024386, Ptdss2, Cdhr5, Tspan4, Chid1, Tspan32os, ENSMUSG00000101360, Slc67a1, Nadsyn1, Dhcr7, Arhgef18, Arglu1, Mir7654, Grtp1, ENSMUSG00000099338, Fbxo25,
ENSMUSG00000097042, 2310008N11Rik, Plpbp, ENSMUSG00000091154, Gsr, Ppp1r3b, Gm45469, Cldn23, Nat2, Homer3, Upf1, Pgpep1, Lsm4, Mpv17l2, Mir7240, Zfp709, Calr3, Otud4, Elmod2, Misp3, Mir1199, Rnaseh2a, Vps35, Orc6, N4bp1,
ENSMUSG00000098434, Mt1, Pllp, Katnb1, Gins3, Matcap1, ENSMUSG00000110611, Tppp3, Ist1, St3gal2, Ddx19a, Meak7, Slc7a5, ENSMUSG00000074052, Zc3h18, Mvd, Trappc2l, Galns, Cdh15, Ankrd11, Vps9d1, Zfp276, Fanca, Arv1, Ttc13,
Mir101c, Birc2, Med17, Fbxl12, Ubl5, Cdkn2d, Qtrt1, Gm16853, Angptl8, Prkcsh, Odad3, Zbtb44, Prdm10, 4930517E14Rik, Slc37a2, Gm48081, Sc5d, Hyou1, ENSMUSG00000111088, Slc37a4, Cep164, Acat1, Arih1, Hexa, Pkm,
Kif23, Map2k5, Uchl4, Parp16, Gm16218, Usp3, Aph1b, Mir190a, Ttk, Me1, A330041J22Rik, 9330159M07Rik, Gm26611, Pxylp1, Cep70, Gm38327, Armc8, Gm37553, ENSMUSG00000101001, Trf, Dnajc13, Nudt16, Rpl29, Pcbp4, Gm28959,
Cish, Gm17040, Tusc2, Nicn1, Usp4, Klhdc8b, Ccdc71, Qars1, Arih2, Ccdc51, Tma7, Cspg5, Nbeal2, Mlh1, Epm2aip1, Csrnp1, ENSMUSG00000111639, 5830454E08Rik, Tfe3, Hdac6, Gm6787, Ftsj1, Otc, Maob, Rp2,
Lonrf3, Akap17b, Gm14549, ENSMUSG00000080896, Zfp280c, Firre, ENSMUSG00000080555, Fmr1, ENSMUSG00000098736, ENSMUSG00000015290, Ikbkg, Gm6964, Pola1, Efnb1, Nono, Pin4, Ftx, ENSMUSG00000093916, Hmgn5, Trmt2b, Ripply1, Tsc22d3, Ribc1, Smc1a, Reps2,
Txlng, Ap1s2, Siah1b, Rrs1, Cspp1, Rpl7, Pkhd1, ENSMUSG00000093963, ENSMUSG00000102762, Unc50, Coa5, Il1r1, Gm26352, Inpp1, Ccdc150, Cflar, Trak2, Wdr12, Nbeal1, Lancl1, ENSMUSG00000093956, Rnf25, Stk36, Cops7b, Nppc,
ENSMUSG00000095942, Ugt1a5, Rab17, Gm28382, Gm17634, Gm37779, Epb41l5, Ubxn4, Dstyk, Arl8a, Inava, Gm26781, Gm37777, Shcbp1l, A830008E24Rik, Ier5, 4930523C07Rik, ENSMUSG00000104111, Rc3h1, Mettl13, Myoc, Gm32569, Adcy10, ENSMUSG00000103242, Tstd1,
Pigm, Exo1, Lin9, Acbd3, Rab3gap2, Tgfb2, Gm29491, Angel2, Gm37432, Nek2, Gm38037, Gm38036, Gm16897, Gm37027, Akap12, Rmnd1, Dcph1, Pcmt1, Lats1, Sash1, Gm48728, Ltv1, Fuca2, Hebp2, Perp,
Pex7, Map7, Ahi1, Sgk1, Enpp3, Cenpw, Calhm6, Hdac2, Slc60a2b, ENSMUSG00000097890, Rpf2, Cdk19, Smpd2, Ppil6, Prdm1, Asf1a, Mcm9, Tbc1d32, Gcc2, Psap, Slc29a3, Sgpl1, Ppa1, Ddx21, Gm47257,
Hnrnph3, Pbld2, Sirt1, Gm31763, ENSMUSG00000111941, 1700113B09Rik, C730027H18Rik, Rsph14, Rab36, Gm48148, Cabin1, Gstt3, Gm20441, Smarcb1, Mmp11, Vpreb3, Pcnt, Mcm3ap, Ybey, Med16, ENSMUSG00000095023, Rps15, Apc2, Pcsk4, Reep6,
Nfic, Txnrd1, Nuak1, Gm47962, Ric8b, Abtb3, Washc3, Gnptab, ENSMUSG00000098526, ENSMUSG00000099307, Rmst, Mir1931, Dusp6, Rab3ip, ENSMUSG00000112627, Yeats4, Gm48772, Cpsf6, Cpm, ENSMUSG00000096357, Mdm2, Slc35e3, Kics2, Apon, Apof,
Cs, Myl6, ENSMUSG00000097691, Rnf185, 8430429K09Rik, Zmat5, Uqcr10, Ube2d-ps, Tns3, Upp1, Sec61g, Ppp3r1, Gm12034, Wdpcp, Mdh1, Ehbp1, ENSMUSG00000092626, Papolg, ENSMUSG00000084769, Chac2, Efcab9, Med7, Gm26542, Canx, Skp1,
Mir7671, Anxa6, G3bp1, Gm12246, Mrpl22, Zfp867, Mprip, Med9, Med9os, Top3a, Smcr8, Shmt1, Slc47a1, Specc1, Slc25a35, Rangrf, Wrap53, Pelp1, Inca1, Kif1c, Mir6926, Mir22hg, Ywhae, Dbil5, Gemin4,
Abr, Pipox, Proca1, Pigs, Vtn, Rhot1, Tada2a, Znhit3, Bcas3os2, Cltc, Ska2, Prr11, ENSMUSG00000098943, ENSMUSG00000105025, Slc35b1, Gm29477, Pgap3, Thra, Odad4, Dhx58, Stat3, Cavin1, Gm52986, Tmem106a, Etv4,
Rundc3a, Gpatch8, Kif18b, Cyb561, Gm9910, Snord104, Gm22711, ENSMUSG00000105884, Smurf2, ENSMUSG00000099630, ENSMUSG00000087259, Kctd2, Atp5pd, Nt5c, Trim65, Ubald2, Septin9, Tnrc6c, Cbx2, Ccdc40, Tbc1d16, Sgsh, Slc26a11, Rptor, Cep131,
Tspan10, Pycr1, Dcxr, Fasn, Ccdc57, Csnk1d, Matn3, Ttc32, Lratd1, ENSMUSG00000069755, 3110053B16Rik, Asap2, Id2, Cbll1, Etv1, Gm47431, Arhgap5, Gemin2, Mia2, Prpf39, Atl1, Map4k5, Tomm20l, Daam1, Gm7985,
Gm48143, Wdr89, Exd2, Numb, Acot1, Gm6566, Sptlc2, Gtf2a1, Galc, Gm47439, Serpina3m, Papola, Mir345, Mir3071, Mir432, Mir136, Gm3379, Zfp839, Gm48405, Atp5mj, Tex22, Crip2, Asb13, Akr1c19, Pitrm1,
Wdr37, Gm48374, ENSMUSG00000082396, H2ac12, H4c4, Gm11338, Aldh5a1, ENSMUSG00000086448, Uqcrfs1, Slc22a23, Fam50b, ENSMUSG00000098481, Slc35b3, ENSMUSG00000096932, Gm47348, ENSMUSG00000114247, Nedd9, Gfod1, Sirt5, Nhlrc1, Gm32834, Mxd3, F12, Fam193b, ENSMUSG00000098328,
Idnk, Gm48295, Rmi1, Isca1, ENSMUSG00000089875, Zfp369, Uqcrb, Ramacl, Ptdss1, Mterf3, Rsl1, Zfp87, Gm26965, Zfp729a, ENSMUSG00000114923, Tppp, Gm15912, Sdha, Ccdc127, ENSMUSG00000112964, ENSMUSG00000114554, Zfyve16, Serinc5, Bhmt, Arsb,
Gm47210, ENSMUSG00000084423, F2rl1, Hmgcr, Gfm2, Nsa2, Ptcd2, Mrps27, Serf1, ENSMUSG00000097022, Ocln, Pik3r1, Kif2a, 3830408C21Rik, Smim15, Gm15324, Ankrd55, Slc38a9, Arl15, Pdhb, Fhit, Ptprg, Top2b, Thrb, Rtraf,
Anxa7, Vcl, Ap3m1, Anxa11, Arf4, ENSMUSG00000090861, ENSMUSG00000093034, Mapk8, Gm37194, Slc7a7, Lrp10, ENSMUSG00000115767, Pck2, Tm9sf1, Gm49747, Tgm1, Rabggta, Pspc1, 2410022M11Rik, Eef1akmt1, 1700039M10Rik, Zdhhc20, Fgf9, Cdadc1, ENSMUSG00000102151,
Gm5802, ENSMUSG00000114571, Zfp395, Elp3, Pbk, Ebf2, Rhobtb2, Slc39a14, Slc25a30, Tpt1, Gm4285, Cnmd, Commd6, Mir5130, Kctd12, Gpc5, Stk24, Ggact, 4930594M22Rik, Fbxo4, Ranbp3l, Prlr, Golph3, 1810049J17Rik, Cpq,
Pabpc1, Sntb1, Tbc1d31, Sqle, St3gal1, Khdrbs3, Gm28976, Gm17189, Gm37042, ENSMUSG00000099034, Mafa, Slc33a2, Commd5, Gm36245, Txn2, Gga1, Pla2g6, Ddx17, Dnal4, Adsl, Gm49419, Prr5, Hdac10, Prickle1, Gm34152,
Fkbp11, Prkag1, Tuba1c, Tmbim6, Letmd1, ENSMUSG00000097827, Acvr1b, Soat2, Mettl22, Dexi, Socs1, ENSMUSG00000093897, Snn, ENSMUSG00000076258, Zc3h7a, Snx29, Rrn3, Mpv17l, Marf1, Prkdc, Mcm4, Ypel1, Dgcr2, Gm20518, Prodh,
Dgcr8, Comt, Senp2, Mb21d2, Dlg1, Pigz, Gm49731, Wdr53, Fbxo45, Golgb1, Gm49599, Stxbp5l, Ndufb4, Gm9968, Gramd1c, Naa50, Cblb, Nsun3, Gbe1, Rcan1, Gm49961, ENSMUSG00000117289, Hmgn1, Zdhhc14, Rsph3a,
Gm1604a, 1700010I14Rik, Chd1, Lnpep, Gm50433, Zfp213, Pkmyt1, 9530082P21Rik, Kctd5, Pdpk1, Traf7, Snord60, Rab26os, Rab26, ENSMUSG00000117423, Tbl3, Mrps34, Eme2, Jpt2, Uqcc4, Ube2i, Gm17382, Cuta, Gm49802, Gm49874,
ENSMUSG00000002250, Tead3, ENSMUSG00000088022, ENSMUSG00000117084, Stk38, ENSMUSG00000117592, Tuba-rs1, Ndufv3, Cbs, Rab11b, ENSMUSG00000090952, Kifc1, H2-K2, Tap1, Psmb9, H2-D1, Vars2, H2-T23, Adgrf5, Enpp4, Aars2, Gm17080, Slc29a1, Vegfa, Gtpbp2,
Gm20517, Bysl, Med20, Kat2b, Ptprs, Vmac, Rfx2, Clpp, C3, Gm49909, Lpin2, Ypel5, Prkd3, Hnrnpll, Gm19696, Thada, Rhoq, Usp14, Rock1, Dsc2, Lims2, Apc, Srp19, Ctnna1, Paip2,
Gm50163, Ube2d2a, Eif4ebp3, Pcdhga12, Fchsd1, Rnf14, ENSMUSG00000093158, Gm49975, Dmxl1, Srfbp1, Snx2, Prrc1, Dctn4, Malt1, Tcf4, 4930503L19Rik, Stard6, Rpl17, Gm23301, Snord58b, Slc66a2, ENSMUSG00000089744, Chka, Gstp3, Rbm4,
Ccs, Ccdc87, Actn3, Zdhhc24, Dpp3, Pola2, Vps51, Cdca5, Zfpl1, Rps6ka4, Nudt22, Trpt1, Mark2, ENSMUSG00000118280, Slc3a2, Wdr74, Stx5a, Ahnak, Zfp91, Lpxn, Gm44505, Pum3, Rcl1, Plgrkt, Pcgf5,
Fgfbp3, Rbp4, Cyp2c29, Cyp2c67, Cyp2c50, Frat1, Zdhhc16, Exosc1, Mms19, Ubtd1, Erlin1, Gm50334, Kazald1, Gbf1, Nt5c2, Shoc2, Bbip1, Casp7, Atrnl1, Grk5, Optn, Sec61a2, ENSMUSG00000085818, Dhtkd1, Proser2,
Pter, Dnajc1, Commd3, Etl4, Arhgap21, Gm13375, Gm13387, Tor4a, Nelfb, C8g, Fbxw5, Traf2, Tmem250, Snhg7os, Surf4, Stkld1, Gtf3c5, Gle1, Ntmt1, Bbln, Lcn2, Garnl3, Rab14, Gsn, Mmadhc,
Gm13483, Spc25, Pdk1, Gpr155, Hnrnpa3, Gm24574, Agps, Fkbp7, Serping1, Acp2, ENSMUSG00000086206, Cd82, Accs, ENSMUSG00000076233, ENSMUSG00000082845, Dph6, Gm13972, G630016G05Rik, ENSMUSG00000086328, Disp2, Rmdn3, Rtf1, Map1a, Mfap1b, B2m,
Polr1b, Chchd5, Ubox5, Fastkd5, Cds2, Gpcpd1, Shld1, Gm36967, Ndufaf5, Esf1, Polr3f, Dzank1, Smim26, Gzf1, Cst3, Apmap, Entpd6, Csnk2a1, Pofut1, Plagl2, Chmp4b, 2310005A03Rik, Gm20637, Spag4, Rab5if,
Dsn1, Blcap, Snhg17, Lpin3, Gm16751, Ttpal, Wfdc12, Ube2c, ENSMUSG00000086453, Slc35h1, Trp53rka, Gm11465, Snai1, Gm14403, Zfp972, Hrh3, Helz2, Pcmtd2, Pex2, Mrps28, Tpd52, Mtfr1, ENSMUSG00000082766, Cp, Gm17935,
ENSMUSG00000103293, Pld1, Gm2979, Skil, Zfp639, Cetn4, Bbs12, Gm43439, Intu, Larp1b, Pgrmc2, Spart, Wwtr1, ENSMUSG00000103502, ENSMUSG00000103641, Gm50014, Rapgef2, Ctso, ENSMUSG00000074513, Gm38313, Efna1, Pygo2, Hax1, Gm19710, Ltap1,
Ubap2l, Gm53012, Snapin, Psmb4, ENSMUSG00000106431, H2bc21, H2ac20, ENSMUSG00000081919, St7l, Capza1, Rbm15, Csf1, ENSMUSG00000089664, Gstm4, Taf13, Sass6, 1700061I17Rik, Gm42664, Alpk1, Egf, Aimp1, Tbck, Ppp3ca, Eif4e, Mir1956,
Stpg2, Kyat3, Ctbs, Spata1, Gng5, Adgrl2, 1810013D15Rik, ENSMUSG00000083186, Cyp7a1, Cfap418, ENSMUSG00000106355, Plekhf2, Decr1, Coq3, Ufl1, Lyrm2, Pm20d2, Rigi, Il11ra1, Stra6l, Xpa, Alg2, Sec61b, Acnat1, Smc2,
Smc2os, Slc44a1, Mup3, ENSMUSG00000085404, Mup21, Alad, Megf9, Tle1, C630043F03Rik, Caap1, Ift74, Usp1, Atg4c, Pde4b, Oma1, C8a, Fyb2, Dhcr24, Eps15, Cmpk1, Gm24045, Stil, Efcab14, ENSMUSG00000028700, Ipp,
Akr1a1, Zswim5, Rps8, Gm26330, Snord55, ENSMUSG00000096280, Atp6v0b, St3gal3, Elovl1, Ppih, Hivep3, Nfyc, ENSMUSG00000086153, Yrdc, 1110065P20Rik, Sfpq, Tmem35b, Azin2, Bsdc1, Pef1, Taf12, Gpr3, Wdtc1, Extl1, Paqr7,
ENSMUSG00000066178, Micos10, Ubr4, Gm13074, Zbtb17, Casp9, Tnfrsf1b, Miip, Fv1, Agtrap, Fbxo6, Dffa, Icmt, Kcnab2, Nphp4, Arhgef16, Pank4, Gm10563, Aurkaip1, Sdf4, B3galt6, Agrn, AW011738, Cldn12, Abcb1a,
ENSMUSG00000114430, Cd36, Armc10, Fbxl13, Psmc2, Dnajc2, Orc5, 6030443J06Rik, Selenoi, Cib4, Agbl5, Eif2b4, Snx17, Ppm1g, Slc4a1ap, Supt7l, Rbks, Babam2, Ppp1cb, Gm43312, Gm43852, Letm1, Sh3tc1, Afap1, Qdpr,
Med28, ENSMUSG00000029089, ENSMUSG00000105442, Sel1l3, 9130230L23Rik, Tec, Tmem165, Srp72, Ugt2b5, Adamts3, Gm9958, Ankrd17, Rassf6, Mrpl1, Gm42604, Antxr2, Hnrnpd, Hnrnpdl, Enoph1, Sec31a, Lin54, Gbp10, Lrrc8d, ENSMUSG00000099061, Gm29464,
Pgam5, ENSMUSG00000106191, Gm43094, ENSMUSG00000086054, Hnf1aos2, Sppl3, Hectd4, Ppp1cc, Orai1, ENSMUSG00000106555, Vps37b, ENSMUSG00000106261, Gm42838, Cct6a, Gm42626, Rcc1l, B230377A18Rik, Abhd11, Ywhag, Trip6, Spacdr, Cops6, Mblac1, Chst12, Tnrc18,
Usp42, Baiap2l1, Dmrt1i, Cyp3a11, Mir7k, Katnal1, Stard13, Casd1, Asns, C1galt1, Mios, Tes, Gm15473, Gm22267, Gcc1, Hilpda, Chchd3, Cyren, Parp12, 4930599N23Rik, Dennd11, Gstk1, Zfp467, Zfp862-ps, Zfp775,
Nod1, Kbtbd2, ENSMUSG00000108080, ENSMUSG00000108260, Herc6, ENSMUSG00000108344, St3gal5, 0610030E20Rik, Gm45051, Tmem150a, Rnf181, Rtkn, Mob1a, Tex261, Tprkb, Tia1, Rab43, Gm44203, Chchd6, Iqsec1, Hdac11, Lrig1, ENSMUSG00000107558, Ogg1, Gm15492,
Jagn1, Efcab12, Plxnd1, Rassf4, Cxcl12, Ccdc77, Mug7-ps, M6pr, Gm5112, Necap1, Cdca3, Usp5, Nop2, Mrpl51, Ncapd2, Tigar, Fkbp4, Gm10069, ENSMUSG00000107728, Crebl2, Atf7ip, Gm44140, ENSMUSG00000080921, Itpr2, Ppfibp1,
Caprin2, Etfbkmt, Amn1, Mir295, Mir294, Mir293, Ndufa3, Ube2s, ENSMUSG00000098900, ENSMUSG00000110105, Zfp329, Zfp324, Napa, Dact3, 9330104G04Rik, Vasp, Trappc6a, Bloc1s3, Zfp296, Apoc1, Zfp108, Irgq, Gm53033, Pinlyp, Dedd2,
Erf, Cic, Pafah1b3, Bckdha, Exosc5, B9d2, Ccdc97, Sptbn4, Eid2b, Paf1, Med29, Mrps12, Sars2, Hspb6, Proser3, Mir9769, Zfp507, E130304I02Rik, Ccne1, Gm44573, Zfp175, Gm44818, Gm18256, Slc6a21, Tulp2,
Gm45808, Dhdh, Grin2d, Tmem143, Syngr4, Abcc6, Tsg101, Misfa, Spty2d1, Gm32031, Zdhhc13, Snrpa1, Gm44752, ENSMUSG00000087896, AU020206, Mesp1, Gm44899, Whamm, ENSMUSG00000109383, Tlnrd1, Pcf11, ENSMUSG00000074024, Neu3, Lipt2, Pgm2l1,
Gm34821, Trim3, Eif3f, Akip1, Tmem41b, Swap70, Insc, Pik3c2a, ENSMUSG00000108461, Acsm1, Gm45792, Lyrm1, Dcun1d3, Scnn1g, Ubfd1, Ears2, Ndufab1, Eif3c, Gm25579, Taok2, Cdipt, Cdiptos, Sephs2, Zfp747, Zfp747l1,
Fbrs, ENSMUSG00000099579, Gm21974, Vkorc1, Dhx32, Gm45299, Hras, Lrrc56, Tmem80, Deaf1, Tssc4, Nap1l4, Stxbp2, Evi5l, Gm32540, Cars2, Adprhl1, Slc9d1, Dcun1d2, ENSMUSG00000107742, Champ1, Tdrp, Cln8, Thap1, Adgra2,
Lonrf1, Trmt9b, AI429214, Fgf20, Micu3, Mir7666, Pcm1, F11, Wwc2, Nat1, Gm22018, Lzts1, Zfp866, Borcs8, Rfxank, ENSMUSG00000079033, Pgls, Colgalt1, 1700030K09Rik, Rasd2, Lsm6, Anapc10, Abce1, ENSMUSG00000109587, Tecr,
Mri1, Prdx2, Thsd8, Trir, Mir7070, Itfg1, Phkb, Cbln1, Gm2694, Mt2, Gm45774, Herpud1, Usb1, Zfp319, ENSMUSG00000110661, Hsf4, Esrp2, 1810019D21Rik, Nob1, Atxn1l, Fcsk, Aars1, Zfp1, Cfdp1, Kars1,
Terf2ip, Mir7687, Zfpm1, Cdt1, Rpl13, ENSMUSG00000064450, Pgbd5, Agt, Irf2bp2, Gm10722, Endod1, Cwc15, Kdm4d, Chordc1, Shfl, Eif3g, Mrpl4, S1pr5, Gm48303, Kri1, Rab3d, Ccdc159, Tmem205, Zfp599, Gm39307,
Zfp810, Bbs9, ENSMUSG00000111673, Aplp2, Stt3a, Gm26787, Fez1, Ccdc15, Arhgef12, H2ax, ENSMUSG00000105072, Gm48853, Hmbs, Apoa4, Zbtb16, 2310030G06Rik, Pou2af2, Poglut3, Man2c1, Man2c1os, Prmt2ip, Ulk3, Csk, Cyp1a1, Arid3b,
Cln6, Pias1, Smad6, Lctl, Map2k1, Dennd4a, Pdcd7, Dapk2, Rnf111, Sltm, Adam10, Gm19353, Onecut1, Elovl5, Cilk1, Mto1, Gm17324, Slc17a5, Nt5e, Snx14, Gm38091, Morf4l1, ENSMUSG00000110827, Nmnat3, Gm23856,
Amt, Ndufaf3, ENSMUSG00000103103, Tmem89, Cmc1, Gm17399, Exog, 4930516B21Rik, Abhd5, 1110059G10Rik, Kif15, Exosc7, Zdhhc3, Usp27x, Gm14379, Flicr, Ppp1r3f, Slc35a2, Gm14636, Uba1, Usp11, Uxt, A230072C01Rik, Zfp182, Pgrmc1,
Zdhhc9, Aifm1, Enox2, Frmd7, Cd40lg, Zfp275, Fam3a, Gk, Fam90a1b, Apoo, Rps4x, Slc16a2, Magee1, Atp7a, Apool, Cenpi, Timm8a1, Zmat1, Nxt2, Acsl4, Rtl9, Amot, Vcf2, Tsr2, Iqsec2,
Kantr, Tceanc, Cops5, Rdh10, Tram2, Sdhaf4, ENSMUSG00000102495, Lmbrd1, Ptpn18, Arid5a, Cnnm3, Sema4c, Mgat4a, Mrpl30, Mitd1, Gm16894, Gm38070, Slc67a2, Uxs1, Nabp1, Pgap1, Maip1, Tyw5, Bzw1, Tmem237,
ENSMUSG00000097573, Pard3bos3, Fzd5, Fn1, Apol7d, Mreg, Tmem169, Pecr, Smarcal1, Rpl37a, Cxcr1, Mir1928, Arpc2, Aamp, Ttll4, Glb1l, Stk16, Epha4, Gm28386, Farsb, Mogat1, Trip12, Fbxo36, Cab39, Hjurp,
Ilkap, Asb1, Gm29101, Pask, Ppp1r7, Farp2, Dtymk, Gm53038, Tsn, Dbi, 3110009E18Rik, Gpr39, Rab29, Cdk18, Gm29629, Klhdc8a, Rbbp5, 6030442K20Rik, Sox13, Csrp1, Tmem9, Tpr, Odr4, Edem3, 2810414N06Rik,
Tsen15, Dhx9, Rgs16, Cep350, ENSMUSG00000102833, Abl2, Zbtb37, Gas5, Gm26224, Prdx6, Prrc2c, Mpc2, Dcaf6, Pogk, Apoa2, ENSMUSG00000088813, Drc8, Tmem63a, Hlx, Kctd3, Utp25, G0s2, ENSMUSG00000103867, Iyd, Mthfd1l,
Fbxo5, Katna1, Cited2, Gm18942, Taar1, Arg1, ENSMUSG00000112758, Gm36908, Zbtb24, Sesn1, Bend3, Vps26a, Ddx50, Gm25862, Dna2, Dnajc12, Gm26576, Ube2d1, Gnaz, Upb1, Snrpd3, Prmt2, Col18a1, Gatd3a, 2610008E11Rik,
Fgf22, Sbno2, Midn, Pwwp3a, Gamt, ENSMUSG00000104429, Rexo1, Dot1l, Sppl2b, Lsm7, ENSMUSG00000053603, Mrpl54, Smim44, Gna11, Tle5, Zfp873, Hcfc2, Cry1, ENSMUSG00000112326, Syn3, 1810014B01Rik, Pah, Chpt1, Actr6, Eea1,
Gm15663, Gm36283, Tbc1d15, Cct2, Irak3, Usp15, ENSMUSG00000099088, Gm4129, Ctdsp2, Rdh16f2, Spryd4, Gm31793, ENSMUSG00000081208, Morc2a, Tug1, Sf3a1, Ccdc157, Castor1, Mtmr3, Nf2, Zmiz2, H2az2, Meis1, Peli1, ENSMUSG00000088010,
ENSMUSG00000085665, Rel, Vrk2, ENSMUSG00000068314, Sptbn1, Bod1, Mir103-1, Ccng1, Adra1b, Timd2, Gm16170, Ifi47, Hnrnph1, Zfp2, Hnrnpab, N4bp3, D930048N14Rik, Fnip1, Galnt10, Larp1, Sh3bp5l, Rnf187, Snap47, Jmjd4, Tom1l2,
Drc3, B9d1, ENSMUSG00000060808, Ulk2, Myh4, Per1, Sat2, Mpdu1, Mir1934, Chrnb1, Ybx2, Pld2, ENSMUSG00000072768, Gm12320, Spns2, Ovca2, Dph1, Gm12336, Gosr1, Blmh, Tlcd1, Mir7653, Gm3948, Slc46a1, Suz12,
Lig3, Gm11423, Pex12, Hnf1b, Ddx52, Acaca, Ypel2, Gdpd1, Gm11479, Trim37, Gm11491, Ppm1e, Pctp, Luc7l3, Cacna1g, Rsad1, Xylt2, Gm11542, Itga3, Spop, Cbx1, Psmb3, Fbxl20, Med1, Psmd3,
ENSMUSG00000085955, Rapgefl1, Rnd2, Dhx8, Tmem101, Hdac5, Mir8101, Tmub2, Atxn7l3, Fzd2, Dcakd, Nmt1, Hexim2, Mettl2, Tanc2, Ace, Cep95, Ddx5, Pitpnc1, Prkca, Abca6, Kcnj2, Sox9, Gprc5c, Armc7

Transcription factor: Nr1d1 (nuclear receptor subfamily 1, group D, member 1)
